Relations of Homo sapiens CDC37L1 in curated interaction databases, through Pathway Commons

CDC37L1 interacts with BRK1 (IntAct) [PMID 32814053]; CALM1 (BioGRID) [PMID 15840729]; CALM2 (BioGRID) [PMID 15840729]; CALM3 (BioGRID) [PMID 15840729]; CDC37 (IntAct/BioGRID/HPRD) [PMID 15850399, 25036637]; CHORDC1 (IntAct/BioGRID) [PMID 25036637]; DDX39A (BioGRID) [PMID 32393512]; ELAVL1 (BioGRID) [PMID 19322201]; FKBP4 (IntAct/BioGRID) [PMID 25036637]; FKBP5 (IntAct/BioGRID) [PMID 25036637]; FKBP6 (IntAct/BioGRID) [PMID 26186194, 28514442, 33961781]; GLMN (IntAct/BioGRID) [PMID 25036637]; HNF4A (BIND) [PMID 14988562]; HSP90AA1 (IntAct/BioGRID/HPRD) [PMID 11413142, 15850399, 19875381, 25036637, 26496610, 33961781]; HSP90AB1 (IntAct/BioGRID) [PMID 21988832, 25036637, 25416956, 33961781]; HSP90B1 (BioGRID) [PMID 22863883]; HSPA1A (BioGRID) [PMID 11413142]; HSPA1B (BioGRID) [PMID 11413142]; HSPA7 (BioGRID) [PMID 11413142]; NIBAN1 (BioGRID) [PMID 22863883]; PPP5C (IntAct/BioGRID) [PMID 25036637]; RELCH (BioGRID) [PMID 22863883]; RPS10 (BioGRID) [PMID 35831314]; RPS17 (IntAct/BioGRID) [PMID 25036637]; RPS7 (IntAct/BioGRID) [PMID 25036637].
CDC37L1 interacts with SPATA24 (IntAct) [PMID 25036637]; STIP1 (IntAct/BioGRID) [PMID 11413142, 25036637]; STK35 (IntAct/BioGRID) [PMID 28514442, 33961781]; STUB1 (IntAct/BioGRID) [PMID 25036637]; TMOD4 (IntAct/BioGRID) [PMID 25036637]; TOMM34 (IntAct/BioGRID) [PMID 25036637]; TTC4 (IntAct/BioGRID) [PMID 25036637]; UBAP1 (BioGRID) [PMID 22863883]; USP19 (IntAct/BioGRID) [PMID 25036637]; USP25 (BioGRID) [PMID 22863883]; XPO1 (IntAct/BioGRID) [PMID 25036637, 26673895].